Set: ASF1
Species: Saccharomyces cerevisiae
Database: YeastEnrichr library PPI Hubs BioGRID 2018
Set type: interaction partners of the named gene

Genes (97):
ADA2 BDF1 BDF2 BRE5 CAC2 CCR4 CDC28 CDC31 CKA1 CKA2 CMD1 DHH1 ESA1 FRK1 GCN5 GIS2 H4-A HAT1 HAT2 HFI1 HHF1 HHF2 HHT1 HHT2 HIF1
HIR1 HIR2 HIR3 HIST1H3G HIST1H4A HIST2H3C HPC2 HPR1 HTA2 HTB1 HTB2 HTZ1 KAP123 MAM33 MPT5 NGG1 NUP2 NUP57 NUP60 QDR2 RAD53 RFA1 RFC1 RFC2 RFC3
RFC4 RFC5 RNR2 RNR4 RPA190 RPC19 RPC82 RSC8 RSP5 RTT103 RTT109 SAC3 SAS2 SAS4 SAS5 SET2 SFP1 SGF11 SGF29 SGF73 SHM1 SIR4 SMT3 SNF2 SPN1
SPT15 SPT2 SPT20 SPT3 SPT5 SPT7 SSB1 SUS1 TAF1 TAF10 TAF12 TAF5 TAF6 TAF7 TAF9 TFG2 THP1 TRA1 UBP3 UBP8 VIP1 YRA1
